GO term: AGG codon-amino acid adaptor activity
Species: Candida dubliniensis CD36
Database: Gene Ontology annotations
Description: A triplet codon-amino acid adaptor activity that recognizes an AGG codon.
Identifier: GO:0033448
Parent terms: is a triplet codon-amino acid adaptor activity
Aspect: molecular function
Evidence codes: ISM sequence model

Genes annotated directly (1):
- tR(CCU)1: enables, ISM PMID:9023104
